Organism: Canis lupus familiaris
Source: Gene Ontology annotations
Aspect: cellular component
Evidence codes: IEA electronic annotation

Genes annotated directly (1):
- LUM (lumican): part of, IEA

Further genes annotated to more specific terms (7):
- COL1A1 (collagen type I alpha 1 chain)
- COL1A2 (collagen type I alpha 2 chain)
- COL28A1 (collagen type XXVIII alpha 1 chain)
- COL3A1 (collagen type III alpha 1 chain)
- COL5A1 (collagen type V alpha 1 chain)
- COL5A2 (collagen type V alpha 2 chain)
- COL5A3 (collagen type V alpha 3 chain)

GO term: fibrillar collagen trimer
Any triple helical collagen trimer that forms fibrils.
Identifier: GO:0005583
Parent terms: is a collagen trimer; is a extracellular protein-containing complex; part of fibrillar collagen complex
Child terms with annotated genes: collagen type I trimer (2); collagen type III trimer (1); collagen type V trimer (3); collagen type XI trimer (1)
